# HuH-6

Organism: Homo sapiens
Source: Enrichr library DepMap CRISPR GeneDependency CellLines 2023
Set type: genes whose CRISPR knockout reduces the fitness of a cancer cell line
Resource: https://depmap.org/

Genes (640):
MRPL12 SCG5 GOLGA8R HIC2 ACACA MRPS35 TRIP12 OXSR1 ARHGEF7 COX11 SKIL DHX30 COA6 MPP3 TMEM242 COX10 TECR GLRX2 NISCH MRPL19 RTTN TRIM28 MRPL18 C1QTNF9B GET1
DPH2 ATXN7L3 MBD3 RRAGA MANF WDR83OS GPI MRPS9 SMAD4 LMNA NDUFA1 RTRAF HSD3B7 TUBE1 MRPL17 STN1 SLC30A9 GET4 CTDNEP1 COA3 MLX MBTD1 MRPS2 CBX1 TMEM41B
PRKCSH SEC62 PIGU CHCHD5 COX18 VPS53 CHP1 RNF123 SALL4 VPS45 NIPBL AKT2 PDCD2L FDX1 DNAJC13 CPAP MYSM1 NDUFV1 UQCRB DPH1 POC1A NDUFAF3 GTF3C6 REXO2 ECSIT
ELMO2 AAK1 PDZK1 THOC6 CCDC47 FFAR4 CMTM8 MTG1 WNT7A PET117 ALX3 UBE2Z PPL PDCL3 PBRM1 TADA2A RAB5IF PRR12 ARID2 GFM1 RABIF PTCD1 PGAP2 SAFB MGAT1
TCF7L2 GATAD2B EIF3K COA7 PIGM PXN MOGS B3GAT3 UCHL5 RPUSD4 H2BC3 LARS2 CELF1 NCOA6 KIAA2013 NDUFV2 CAMLG NARS2 RHOA GOLGA6B BLTP2 DPY30 OR1D5 CACNB3 SLC25A26
ATP5PF ITGAV YAP1 FOXRED1 SNX27 SPCS1 INS DOLK TBX6 YME1L1 CAPN15 ATXN7L2 MRPL40 PRORP CERS2 OR2L5 AHCYL1 TMEM167A ANKRD11 SLC33A1 AMIGO1 SINHCAF AMBRA1 MRPL28 FOXK1
MRPL11 MRPL46 INTS10 UFM1 PDCD5 PRDM10 EMC2 RCC1L MRPS7 FERMT2 NDUFA8 SCO1 MRPL15 SURF4 UBE2S COX6C STAMBP MON2 FRS2 SSBP1 OST4 LARP6 POM121 ZC3H13 PDCL
TFAP4 MRPS18B C1QBP PARD6B MSX2 STRIP1 DNLZ PIGW GCN1 RTN4IP1 SLC3A2 TUBB4B GPAA1 ARHGAP29 NOA1 HS2ST1 CD276 LAGE3 NFRKB SGMS1 NDUFAF6 MRPL2 ADAT3 NXT1 MNT
NUTM2A PIGH RBM15 THAP3 ATP2B1 ATP5ME RMND5A RASA4 NPHS1 SLC25A38 RER1 UBE2G2 STT3A GFM2 MRPL50 API5 NDUFC1 CEBPA CAB39 CERT1 NDUFA5 GAGE12H PTK2 TPRKB PC
COXFA4 NDUFS7 MECR IBA57 CEBPB DNAJB11 PTAR1 COQ7 B3GALT6 RAB11A MRPS26 UBE2J2 RGP1 RBM10 BIRC6 BRD7 SLC39A9 NDUFS1 IGF1R HAPSTR1 ZNF217 REV3L TEDC1 ACAD9 COG5
EIF5AL1 NDST2 UFSP2 POLG RPRD1B ZZZ3 PKN2 COQ2 MRPL58 ROPN1 SMAD7 IGF2BP1 SREK1 ARL8B CNOT9 TWNK C19orf25 MRPS25 TRIM71 COX5B DNAJB12 CEP43 DPM2 MRPS6 MICALL1
ADNP GOT2 FBXO11 MRPL48 ITGB5 GMNN PIGO MRPL44 NSUN4 CASC3 CPOX MRPL54 SVBP HCFC1R1 RGMB DRG1 EXTL3 TIMMDC1 FARS2 NFATC2IP DLST LSM12 BORCS8 INTS14 RANBP3
WDR48 RAB10 CYC1 INPP5K TBX3 USP22 TEDC2 HK2 INTS15 ATP23 STXBP3 METTL17 CDK13 UBFD1 KRTAP4-9 TNPO1 RBMS1 CLCC1 TRMT61A CA5A QRSL1 BRAP NME6 UBA6 TSFM
PTDSS1 NUP58 UQCC3 SAR1A COG4 DROSHA UQCR10 FAAP100 ATP6V0E1 SAP130 RBM5 PLCG1 STX4 MRPL13 SMARCA4 SETDB1 PDE12 POLR3D SKI SLMAP MRPL23 MRPL14 HUS1 ELOVL1 CZIB
PARS2 MRPL51 TRMT10C TYRO3 KAT2A PIGC KRTCAP2 VPS39 ISCA1 EXT2 SCNM1 THUMPD1 MARCHF6 DMAC1 PRKCI PTMS CELSR3 KLF16 EMC1 TFB1M GANAB RILPL2 HJV FAM25A PRAM1
POMT1 NFE2L2 MRPL20 HSD17B12 CIAO2A RBM33 MPRIP EPOP FAM50A FOXA2 DHX29 PAPSS1 TAF5L MED19 NDUFB2 KRTAP5-3 GLRX5 PYURF C1QTNF4 TSC22D2 TGIF1 ATP5MG FAM168A MMGT1 MRPL9
PPP1CC CDK5RAP3 MDM2 POLG2 HNRNPUL2 PIGV SERP1 CTNNB1 MTRF1L LCE3A EDC4 UFL1 CFAP276 TIMM8A RARS2 FBXL19 NDUFB6 MAEA DDA1 TOMM70 MTERF3 SAMD4B CLDN6 DARS2 EGLN2
TSLIG3B SPTSSA DUXA VPS29 FAF2 NDUFA2 YIPF2 CEP131 MRPS30 DYNLT4 DERL1 PLEC OR2T2 ANKFY1 HNRNPA3 THAP5 ARID3B EXOC8 NAF1 CRB3 WARS2 PI4KB VEZF1 HSD17B10 UQCRQ
TMED7 HARS2 TEFM NR5A1 HSF1 GTPBP10 SNRNP48 CDCA3 PARD3 MRM2 RAB6A ARF1 RASGRP2 MRPS27 EP300 NDST1 KIFBP MRM3 WDR26 PRUNE1 H2AC21 PMVK NDUFA10 MICOS10 SPTLC2
SLC25A19 NDUFB4 MTO1 VAPA MTIF2 KAT14 SCYL1 FBXO22 UBE2K CARM1 NDUFAF7 BCS1L MRPS15 NCKAP1 SRD5A3 CARS2 FGFBP3 ZNF638 UFC1 DICER1 PIGQ UBA5 SDHAF1 UTP14A BECN1
DDX28 MARCHF5 DDX1 DNAAF5 PAGR1 F11R TMEM216 TMSB10 MYBL2 AARS2 CTNNA1 FOXO3B UBE2Q1 GATB SLC2A1 SLC38A2 NCOA4 RBSN EXT1 CCDC137 SLC10A7 ACD PIGS CHCHD3 EIF5B
PPA2 NFU1 TP53BP2 KDSR YEATS2 MRPL3 ATP13A1 IMMT SP8 TRUB2 MRPL16 RPP25L VPS16 ASNS SIMC1 INSR EARS2 NDUFB8 YTHDF2 AGPAT1 MRPS17 MIMS1 SLC25A28 ELOF1 SOS1
MED10 FURIN NDUFS2 MRPS18C TTC5 TUFM TMEM11 ERAL1 ZFC3H1 ATE1 VPS52 FDFT1 PIGY NEO1 DSCC1 NDUFA13 IRS2 NDUFA6 CHTF18 UQCC1 COX4I1 H3-4 PAQR6 GATC UNC50
GSTT2B SLC4A5 NFE2L3 TMEM165 CPD ANKRD52 RAB8A NDUFB11 FASN COX6B1 DPM1 KATNB1 KBTBD2 PLAGL2 MIPEP NDUFAF4 ANKRD49 SMARCC1 BOLA3 MRPL24 RAB3GAP2 BAP1 RMND1 COA5 LDLR
STAG2 ADAMTSL4 SLC25A41 DERL2 TLCD3B ZBTB2 TJP1 DLD EMC4 ATXN10 RNF25 TEN1 DPM3 CNPY2 ARPC2 GATA6 GATAD2A GZF1 RICTOR MAFK DPH6 NONO TCERG1 KIAA1143 MRPL42
MAPK1 YPEL3 NR2C2AP GADD45GIP1 METTL5 BMPR1A PIK3R4 FIS1 OXSM HDAC8 HNF1A MARK2 CCNF COG7 SLC35B2
